Gene list: endoplasmic reticulum exit site
Species: Homo sapiens
Database: Harmonizome dataset COMPARTMENTS Curated Protein Localization Evidence Scores
Description: An endoplasmic reticulum part at which COPII-coated vesicles are produced. (Gene Ontology, GO_0070971)
Set type: cellular component
Association: protein-cellular component associations by integrating evidence from manual literature curation
Measurement: association by literature curation

Genes (7):
TMED5 MIA2 HLA-A MPPE1 SEC31A SEC23IP YIPF5
